Organism: Homo sapiens
Source: CellMarker 2.0
Tissue: Brain
Condition: Glioma

Marker genes (58):
- ARG2 (arginase 2): single-cell sequencing (PMID 29262845)
- BHLHE40 (basic helix-loop-helix family member e40): single-cell sequencing (PMID 29262845)
- CD163 (CD163 molecule): review (PMID 35140215)
- CD68 (CD68 molecule): experiment (PMID 33258947); review (PMID 34117475, 35140215)
- CD74 (CD74 molecule): single-cell sequencing (PMID 29262845)
- CD93 (CD93 molecule): single-cell sequencing (PMID 29262845)
- CIB1 (calcium and integrin binding 1): single-cell sequencing (PMID 29262845)
- CIITA (class II major histocompatibility complex transactivator): single-cell sequencing (PMID 29262845)
- CREM (cAMP responsive element modulator): single-cell sequencing (PMID 29262845)
- CSF1R (colony stimulating factor 1 receptor): review (PMID 35281049)
- CYBB (cytochrome b-245 beta chain): single-cell sequencing (PMID 29262845)
- CYRIA (CYFIP related Rac1 interactor A): reported as FAM49A; single-cell sequencing (PMID 29262845)
- CYTH1 (cytohesin 1): single-cell sequencing (PMID 29262845)
- DOK3 (docking protein 3): single-cell sequencing (PMID 29262845)
- DSE (dermatan sulfate epimerase): single-cell sequencing (PMID 29262845)
- EMB (embigin): single-cell sequencing (PMID 29262845)
- FGR (FGR proto-oncogene, Src family tyrosine kinase): single-cell sequencing (PMID 29262845)
- FOSL2 (FOS like 2, AP-1 transcription factor subunit): single-cell sequencing (PMID 29262845)
- FPR3 (formyl peptide receptor 3): single-cell sequencing (PMID 29262845)
- FXYD5 (FXYD domain containing ion transport regulator 5): single-cell sequencing (PMID 29262845)
- GPR132 (G protein-coupled receptor 132): single-cell sequencing (PMID 29262845)
- GPR65 (G protein-coupled receptor 65): single-cell sequencing (PMID 29262845)
- HLA-DMB (major histocompatibility complex, class II, DM beta): single-cell sequencing (PMID 29262845)
- HLA-DQA1 (major histocompatibility complex, class II, DQ alpha 1): single-cell sequencing (PMID 29262845)
- HLA-DRB5 (major histocompatibility complex, class II, DR beta 5): single-cell sequencing (PMID 29262845)
- IFITM2 (interferon induced transmembrane protein 2): single-cell sequencing (PMID 29262845)
- IL10 (interleukin 10): single-cell sequencing (PMID 29262845)
- IL1RN (interleukin 1 receptor antagonist): single-cell sequencing (PMID 29262845)
- IQGAP1 (IQ motif containing GTPase activating protein 1): single-cell sequencing (PMID 29262845)
- ITGA4 (integrin subunit alpha 4): review (PMID 33692572, 35140215)
- KYNU (kynureninase): single-cell sequencing (PMID 29262845)
- LYZ (lysozyme): single-cell sequencing (PMID 29262845)
- METRNL (meteorin like, glial cell differentiation regulator): single-cell sequencing (PMID 29262845)
- MRC1 (mannose receptor C-type 1): reported as CD206; review (PMID 35140215)
- MS4A6A (membrane spanning 4-domains A6A): single-cell sequencing (PMID 29262845)
- MS4A7 (membrane spanning 4-domains A7): single-cell sequencing (PMID 29262845)
- MSR1 (macrophage scavenger receptor 1): reported as CD204; review (PMID 35140215)
- MXD1 (MAX dimerization protein 1): single-cell sequencing (PMID 29262845)
- MXRA8 (matrix remodeling associated 8): review (PMID 35281049)
- NFIL3 (nuclear factor, interleukin 3 regulated): single-cell sequencing (PMID 29262845)
- PDE4B (phosphodiesterase 4B): single-cell sequencing (PMID 29262845)
- PIM1 (Pim-1 proto-oncogene, serine/threonine kinase): single-cell sequencing (PMID 29262845)
- PLAC8 (placenta associated 8): single-cell sequencing (PMID 29262845)
- PLBD1 (phospholipase B domain containing 1): single-cell sequencing (PMID 29262845)
- PLTP (phospholipid transfer protein): single-cell sequencing (PMID 29262845)
- PTPN7 (protein tyrosine phosphatase non-receptor type 7): single-cell sequencing (PMID 29262845)
- S100A11 (S100 calcium binding protein A11): single-cell sequencing (PMID 29262845)
- SAMHD1 (SAM and HD domain containing deoxynucleoside triphosphate triphosphohydrolase 1): single-cell sequencing (PMID 29262845)
- SH3BGRL (SH3 domain binding glutamate rich protein like): single-cell sequencing (PMID 29262845)
- SLC66A3 (solute carrier family 66 member 3): reported as PQLC3; single-cell sequencing (PMID 29262845)
- SPINT2 (serine peptidase inhibitor, Kunitz type 2): single-cell sequencing (PMID 29262845)
- SYNGR2 (synaptogyrin 2): single-cell sequencing (PMID 29262845)
- TGFBI (transforming growth factor beta induced): single-cell sequencing (PMID 29262845)
- THBD (thrombomodulin): single-cell sequencing (PMID 29262845)
- TMEM123 (transmembrane protein 123): single-cell sequencing (PMID 29262845)
- TNFSF13 (TNF superfamily member 13): single-cell sequencing (PMID 29262845)
- TREM1 (triggering receptor expressed on myeloid cells 1): single-cell sequencing (PMID 29262845)
- VOPP1 (VOPP1 WW domain binding protein): single-cell sequencing (PMID 29262845)

Cell type: Macrophage, Brain, Glioma
Cell Ontology: CL:0000235
Papers: Single-cell profiling of human gliomas reveals macrophage ontogeny as a basis for regional differences in macrophage activation in the tumor microenvironment. Genome biology 2017 (PMID 29262845) | Conditional reprogramming culture conditions facilitate growth of lower-grade glioma models. Neuro-oncology 2020 (PMID 33258947) | Multifaceted microglia - key players in primary brain tumour heterogeneity. Nature reviews. Neurology 2021 (PMID 33692572) | The immune landscape of common CNS malignancies: implications for immunotherapy. Nature reviews. Clinical oncology 2021 (PMID 34117475) | Single-cell analysis of human glioma and immune cells identifies S100A4 as an immunotherapy target. Nature communications 2022 (PMID 35140215) | Matrix Remodeling-Associated Protein 8 as a Novel Indicator Contributing to Glioma Immune Response by Regulating Ferroptosis. Frontiers in immunology 2022 (PMID 35281049)
